GO term: oxidation-dependent protein catabolic process
Species: Saccharomyces cerevisiae S288C
Database: Gene Ontology annotations
Description: The chemical reactions and pathways resulting in the breakdown of a protein or peptide by hydrolysis of its peptide bonds, initiated by the oxidation of one or more amino acid residues in the protein.
Identifier: GO:0070407
Synonyms: oxidation-dependent protein breakdown; oxidation-dependent protein catabolism; oxidation-dependent protein degradation; oxidation-dependent proteolysis; oxidized protein catabolic process
Parent terms: is a modification-dependent protein catabolic process
Aspect: biological process
Evidence codes: IEA electronic annotation

Genes annotated directly (1):
- PIM1 (ATP-dependent Lon protease PIM1): involved in, IEA
